# guanine transmembrane transport

Organism: Bos taurus
Source: Gene Ontology annotations
Aspect: biological process
Evidence codes: IEA electronic annotation; ISS sequence or structural similarity

The process in which guanine is transported across a membrane.

Genes annotated directly (4):
- SLC29A1 (solute carrier family 29 member 1): involved in, IEA
- SLC29A2 (solute carrier family 29 member 2): involved in, IEA
- SLC29A3 (solute carrier family 29 member 3): involved in, IEA; ISS
- SLC43A3 (solute carrier family 43 member 3): involved in, IEA

Identifier: GO:1903716
Parent terms: is a guanine transport; is a purine nucleobase transmembrane transport
